SNPH (Homo sapiens): relations recorded in curated interaction databases

SNPH interacts with ATP6V1H (IntAct/BioGRID) [PMID 32296183]; CLASP1 (BioGRID) [PMID 29898993]; KIF2A (BioGRID) [PMID 29898993]; MAPT (IntAct) [PMID 35063084]; OBSL1 (BioGRID) [PMID 31343991]; PRKACA (BioGRID) [PMID 14985338]; RHBDD2 (IntAct/BioGRID) [PMID 32296183]; STUB1 (BioGRID) [PMID 29898993]; STX1A (HPRD) [PMID 10707983]; SYBU (IntAct/BioGRID) [PMID 28514442, 33961781]; TUBB3 (BioGRID) [PMID 29898993]; USP7 (BioGRID) [PMID 29898993]; VIRMA (BioGRID) [PMID 29507755]; XPA (IntAct/BioGRID) [PMID 32296183].